Organism: Mus musculus
Source: MSigDB 2026.2.Mm, Mammalian Phenotype Ontology

Members (13):
Cacna1c, Ednra, Foxc1, Gpc3, Hpgd, Matr3, Pcsk5, Ptger4, Ptgs2, Rbpms, Slco2a1, Smarca4, Tfap2b

Gene list: MP_PATENT_DUCTUS_ARTERIOSUS
failure of the fetal connection between the aorta and pulmonary artery to close after birth
Exact source: MP:0003139
